Gene list: COV434
Species: Homo sapiens
Database: Enrichr library DepMap CRISPR GeneDependency CellLines 2023
Set type: genes whose CRISPR knockout reduces the fitness of a cancer cell line
Resource: https://depmap.org/

Genes (609):
PIM1, PPA2, LARS2, CIRSR, LST1, CTDSPL2, REV3L, NSUN4, SEPTIN2, XRCC2, MRPS35, HUS1, SCO1, ZNF273, ALG8, UBE3D, GON4L, PPP1CC, SPAG5, MRPL9, FAF1, NDUFS1, QRSL1, GRN, VAPA,
SCO2, GATB, HK2, BLTP2, COA7, MCMBP, ZDHHC8, UBE4B, DCPS, PIGW, NR4A2, YME1L1, TACC3, NFATC2IP, IMPDH2, HECTD1, HIGD2A, GTSE1, CDS2, TEDC1, NDUFA10, ATP23, MZF1, DDX28, ATP5PF,
NAA30, SLC16A1, RPRD2, UBE2Q1, GPAT4, NDUFA6, H3-3B, GATC, VEZT, RNASEH2A, KNTC1, PTK6, H3C4, SLC4A7, METTL1, COX6B1, CHTF8, CAPRIN1, MTRF1L, CDCA3, RHOA, MPV17, EIF5AL1, SEPHS2, CACNB3,
ALDOC, DPM3, USP18, LSM14A, ATAD5, ZNF644, CEP170, GFM1, CEP43, SPCS1, RNASEH2C, NDUFB6, NDUFB5, SLC25A26, TIPRL, H2AC7, BCS1L, TUBE1, MRPL24, CHTF18, TADA2A, COG2, NISCH, PRCC, HTRA2,
UQCRB, ERCC4, METTL17, EZH2, NAA35, RER1, CIAO2A, EEIG1, FAM229A, PDZK1, GGTLC1, SSBP3, PIGL, ANKRD65, NSMCE4A, KAT2A, FAF2, YWHAG, KRTAP4-3, NDUFA5, KRIT1, POLR1G, IFITM2, HAX1, PTP4A1,
MANF, TOX4, TXNRD1, METTL23, CEP97, VGLL2, MDM2, OTUB1, ISYNA1, NCOA4, NFKBIA, VPS54, CCDC144A, SEPSECS, DROSHA, PET117, CTBP2, NDUFA9, MARCHF5, ATRX, FOXK1, SLC27A5, TMEM82, PARN, AGAP2,
SRD5A3, PNISR, DDX31, DRG1, PPM1D, SUZ12, GIGYF2, INS, DNAJC19, MRPS30, COQ5, MICOS13, NIPBL, HEMK2, TBC1D10C, WDR89, C9orf78, MRPS17, CD2BP2, DPH1, BRAT1, UBA6, CUL2, HSPA14, NDUFS3,
DUSP1, NDUFS2, CDK5RAP2, PIAS4, SIVA1, SSBP1, RCC1L, RANBP1, SEC62, INTS10, NPEPPS, TAF4, TLCD1, DUXA, SPMAP1, INTS13, TSFM, BRAP, MIPEP, MRPS27, GFM2, PUM1, RNF40, SLC25A28, UBIAD1,
MRPL58, TSLIG3B, CACYBP, EP300, CRAMP1, TAF5L, ZMYND8, NDUFC1, DNAJB6, AURKAIP1, H1-4, TWF1, KIAA2013, RPUSD4, MRPS15, PTMS, USF2, MRPS28, VPS16, MRPL51, MRE11, UBE2Z, RAB5C, NUDCD2, ZFAND3,
BIRC2, TRMT6, NUDT16L1, H2BC14, RARS2, STIP1, MRM3, COX6C, CWC25, DPM1, CNOT2, NFYA, CCDC51, SLC25A51, TEAD3, PIAS1, KIF18B, PRDX1, FBXO28, MTO1, MRPS2, FARS2, SUPT20H, MRPS26, MAP2K5,
ZMYM3, LENG1, TBC1D28, MRPL50, CIART, PFDN4, PMVK, PHF12, H2AC21, PDCD5, ELOF1, ATP6V0A1, FBXL6, ZBTB45, SMURF2, NFRKB, SMS, TFB1M, LIN54, CPAMD8, KIF14, SHLD2, DNAJA1, EARS2, DAXX,
HMGXB3, ZNF658, CHCHD10, ARL10, NDUFV1, RBSN, OLA1, WARS2, SLC30A9, ERAL1, CTAGE9, MED19, CENPP, SLC31A1, SCGB1D1, NDUFB4, PPIH, IMMT, TOMM70, MRPS31, ZRANB2, MRPL15, RTTN, MRPS9, GADD45GIP1,
DPH2, ZNF687, UQCR10, TMSB10, NDUFV2, ALG10B, NDUFA1, NDUFB2, MRPS18B, TRIT1, UNC50, PTBP1, ACTR5, H2BC3, XAGE3, COX4I1, ADRM1, RRP36, SURF4, PGLS, GRSF1, GID4, SLC35B2, CDH15, DPY30,
CEP85, EPOP, COX5B, POT1, SETD2, TRNAU1AP, MYBL2, NARS2, H2AC8, H2BC10, NDE1, VPS52, COQ2, COX11, C1QBP, TAF6L, TEFM, KDM8, NME2, PNKP, SDHB, TAFAZZIN, EED, POLE3, CNOT7,
MTX2, TAF1D, ZNF217, UBE2J2, RPUSD3, TRMT10C, CHD8, PPM1G, CCNT1, BTAF1, MTERF4, CHCHD3, FASTKD4, PRORP, ADAM11, SYNCRIP, ZNF417, PGM5, TIMMDC1, PRDM10, MEAF6, CSTF2, WT1, KCNS1, HNRNPA1,
NR2C2AP, MRPS33, TWNK, TMEM11, STX4, SRRM2, BRCA1, TADA2B, GATAD2A, STAG1, CCDC137, UBE2S, MRPS25, ASCC3, CSF3R, OR7D4, GART, CITED4, PTCD1, RING1, PRPF39, MRPL28, MRPL16, MRPL17, RCOR1,
HNRNPA1L2, DNLZ, DIP2B, REV1, CAMLG, ISCA1, CENPF, CABIN1, UQCC3, FLII, BRCA2, RRAGC, EEFSEC, CATSPER1, COASY, TADA1, FASN, CMC1, CTDNEP1, MLLT3, CCND3, MRPS7, TKT, TRIM61, RNF103,
CDH10, VPS45, CTXN1, HARS2, VTI1B, AARS2, EHMT2, PDSS1, SMIM7, ENO1, ZNF322, MRPL40, COG4, GPAT2, SMG8, DARS2, AK2, PARS2, INTS14, MRPL48, RNASEH1, ZFP69, ATP1B3, MTERF3, OR7G2,
CEPT1, OGA, THAP12, MRM2, ARMC5, UFM1, PCGF2, RASA2, TTC5, BCL9L, POLQ, SPICE1, MRPL20, MRPL14, H3C2, PTTG1, IDH3A, TMEM242, ANAPC13, CORO6, PRKAR1A, NR5A2, BAP1, ADNP, HNRNPA2B1,
MDM4, CCDC12, SINHCAF, RRAGA, COA3, AHCYL1, ELOA, DHX40, PCM1, LIG3, ZNHIT1, CS, PDE12, ENSA, CYP4F11, UQCC2, CYC1, MRPL12, MRPS6, MICOS10, PPM1J, NFIB, TRUB2, EIF5B, DDX1,
ATXN2, RABL2A, UQCC1, BIRC6, UBAP2L, SUB1, GCN1, TEDC2, NDUFA8, GOLGA8R, POLG, NDUFB8, FANCF, DRAP1, PCNT, POLG2, NASP, NDUFB11, CCM2, MRPL46, ZNF91, UQCRQ, HSF1, LGALS9B, WDR48,
ZBTB38, NDUFA13, TUBD1, GDF1, MEN1, COA5, MRPL3, PAGR1, SSX5, UBA5, CLPB, PSPC1, GGCX, H2BC18, SSR2, KIFBP, PDS5A, WASHC2C, OR4C46, ZFP91, SETX, PHIP, PIGY, DICER1, ATP5PO,
AQP12B, MRPL54, QRICH1, OR1E2, MTG1, ZNF622, ATP5ME, MAN1A2, UFC1, ATXN7L3, NCOA6, DSCC1, H3C3, KMT2A, TEN1, ZC3H3, NDUFAF4, ZNF143, IRF9, IBA57, KMT2D, MON2, KDM5C, SPATA31A7, COXFA4,
AKIRIN1, SLC38A2, SEPHS1, PDCD10, MRPL18, ARHGEF5, RTRAF, LIAS, VMA21, MRPL2, HSP90AB1, CIT, PAXIP1, MRGPRX3, MTFMT, FIS1, FASTKD5, TSPAN31, TCERG1, SOX17, SCYL1, H1-2, EMC4, HSD17B10, LDLR,
STT3A, CELF1, NDUFAF7, TEPSIN, KMT2B, LAGE3, SH3GL1, GET1, MRPL19
